Transcription factor: MXD3 (MAX dimerization protein 3)
Species: Homo sapiens
Database: ChEA3, ARCHS4 co-expression library
Content: the 300 genes whose expression follows the factor's most closely across public RNA-seq samples

Co-expressed genes (300):
OR10B1P, ARHGEF40, QRICH2, TRIM11, SUB1P4, CIMIP2A, KDSR, NACA4P, LSMEM2, EIF5AL1, POLM, RAD9A, OR5M5P, P2RY11, DDTL, RPS28, UBE2S, RMND5B, UBA52, TAF10, ATP6V1C2, GATC, SH2D7, SNX21, PRICKLE4,
BRICD5, FANCA, DNASE1L2, GRK6, CENATAC, CEACAM3, EPS8, ZDHHC18, GTSE1, TMEM161A, ADGRG3, NADK, EME1, FAM157A, RPS27A, CXCR1, POLR3H, PTCD1, MMP25, RPL27A, CATSPERH, POLR2E, SAMD11, FFAR2, NFAM1,
TNFRSF10C, RPL36A, RPLP1, GADD45GIP1, RNASEH2C, NSUN5P2, MTND6P24, CSF3R, CDIPTOSP, UQCC2, CXCR2, TRMT112, ABTB1, FRAT2, RPL36, MSRB1, PCLAF, PIMREG, ARRB2, PTGDR2, MYO1F, SNRPF, LSM4, FCGR3B, FPR1,
FRAT1, HMGB2, POLR2L, DHFR, GRIN3B, H3-3A, S100A9, GLT1D1, WAS, SECTM1, LILRB3, UBALD2, CCNA2, MNDA, RARA, ATG16L2, TACC3, PDPK1, HJURP, SLC25A37, TROAP, BIRC5, IFITM2, PROK2, CAPN12,
RASGRP4, DNLZ, PHYKPL, SPI1, SIGLEC5, RPL12P38, JMJD8, CDCA3, FPR2, NCF1C, NBEAL2, EFHD2, PABPN1, BOLA2, VNN2, RPS23, UQCRQ, NUSAP1, ADAM8, PPIA, NPRL3, ADGRE3, DOK3, ICAM3, TSEN34,
FMNL1, NCF1, NCF1B, CENPW, CDCA8, TIMM13, RPS15AP10, RALY, PHOSPHO1, YIPF2, RPL35A, TIMM8B, RAB24, AURKB, NCF4, VASP, PGP, MBOAT7, KSR1, CORO1A, SNX22, TMEM223, RPL37A, SHKBP1, OAZ1,
HK1, SLC19A1, MMACHC, CDT1, CFP, MAMDC4, ZNF646, P2RY13, PDAP1, PRRC2B, DUS1L, LILRA5, ABCA7, PGLYRP1, SLC12A9, CDCA4, XPO6, ZNF467, PKMYT1, ECI1, EMG1, LILRA2, GMIP, NUDT1, UBE2C,
LRRC25, RPL37, RPS14P4, R3HDM4, NUF2, FOXRED1, RPL22L1, DYSF, GRK2, UBE2T, HCK, CYTH4, POLR2J, NOL3, ANAPC11, ADGRE5, CCDC74BP1, MED25, GGCX, FUZ, IMPDH1, LILRA6, COX5B, GPSM3, ALOX5,
KIF2C, DDX54, NDUFS5P5, DHX34, GCA, ATP5MF, MEA1, FGR, DUT, RPL28, HCG27, HRH2, APOBEC3A, RPS26, PIK3CD, CCDC88B, P2RX5-TAX1BP3, SRRM1, SBNO2, ZWINT, NCF2, ELOB, RPS19, LRP10, SLIRP,
CDK5RAP3, SMC4, PPP1R18, SAP25, NAA10, IRF2BPL, PET100, NSUN5, HLA-C, COX17, PLK1, CKAP2L, GCC1, NDC80, NTNG2, FCN1, SIRPB1, EIF3CL, SAPCD2, PADI4, LSP1, CKS2, MARK2, JAML, ANKRD19P,
HK3, CHTF18, TYK2, LIMD2, SMUG1, GALNS, NCAPG, CHCHD1, PAQR4, RGS14, CDCA2, CSNK1G2, POC1A, SIGLEC14, IL18BP, ABHD17A, TYMS, RGS19, SNF8, CMTM7, DEF8, S100A8, RPS20, MRPL52, PRC1,
MRPL51, FGD3, LTB4R, TCIRG1, IQGAP3, ARHGAP45, SETD6, LRCH4, EIF2S2, B3GNT4, SNRPD1, DGCR6, SIRPB2, ATP5MG, KIF22, HYPK, ALPL, IL17RA, CSK, LRRC69, UQCC3, FLOT2, ZFPM1, PBK, NCAPH
